Organism: Drosophila melanogaster
Source: FlyEnrichr library GO Biological Process GeneRIF Predicted zscore
Set type: genes predicted for the term from their co-expression with genes already linked to it

Genes (20):
- jub (Ajuba LIM protein)
- Taf4 (TBP-associated factor 4)
- hang (hangover)
- Nup153 (Nucleoporin 153kD)
- PDZ-GEF (PDZ domain-containing guanine nucleotide exchange factor)
- pod1 (pod1 coronin)
- Gug (Grunge)
- pzg (putzig)
- dx (deltex)
- H (Hairless)
- Wnt5 (Wnt oncogene analog 5)
- fs(1)h (female sterile (1) homeotic)
- N (Notch)
- disp (dispatched)
- mnb (minibrain)
- cg (combgap)
- hop (hopscotch)
- nito (spenito)
- psq (pipsqueak)
- Polr2A (RNA polymerase II subunit A)

Gene list: negative regulation of epidermal growth factor receptor signaling pathway (GO:0042059)
